# bone morphogenesis

Organism: Sus scrofa
Source: Gene Ontology annotations
Aspect: biological process
Evidence codes: IBA biological aspect of ancestor; IEA electronic annotation; ISS sequence or structural similarity

The process in which bones are generated and organized.

Genes annotated directly (2):
- IFITM5 (interferon induced transmembrane protein 5): involved in, IBA; IEA
- LTF (lactotransferrin): involved in, ISS

Genes annotated directly: involved in, IEA (6):
ACTN3, CYP26B1, FGFR3, LRP5, MMP13, SFRP4

Further genes annotated to more specific terms (17):
ATF2, CER1, DLX5, FOXC1, FREM1, INPPL1, LOC102158609, MEF2C, NEUROG1, NPPC, NPR2, PHOSPHO1, RAB23, RARG, SOX9, TIFAB, TWIST1

Identifier: GO:0060349
Parent terms: is a animal organ morphogenesis; part of skeletal system morphogenesis; part of bone development
Child terms with annotated genes: endochondral bone morphogenesis (13); craniofacial suture morphogenesis (5)
